Organism: Homo sapiens
Source: Enrichr library Virus-Host PPI P-HIPSTer 2020
Set type: human proteins that interact, or are predicted to interact, with a virus or viral protein
Resource: http://phipster.org/

Genes (25):
YWHAZ TERF2 ITGA4 VCP CTNNB1 YWHAG STAT1 TAP2 YWHAE VCAM1 NPM1 YWHAQ ELAVL1 SRC YWHAH STAT3 ATM SFN TERF1 CD8A GRB2 YWHAB BRCA1 TK1 MDM2

Set: Human papillomavirus 3 envelope protein (gene: E1)
